Relations of Homo sapiens HAS2 in curated interaction databases, through Pathway Commons

HAS2 interacts with HAS1 (IntAct) [PMID 25795779]; HAS3 (IntAct/BioGRID) [PMID 20507985, 25795779]; USP17L22 (BioGRID) [PMID 28604766]; USP4 (BioGRID) [PMID 28604766].
HAS2 is in a complex with HAS1 (CORUM) [PMID 25795779]; HAS3 (CORUM) [PMID 25795779].